Organism: Mus musculus
Source: PanglaoDB
Organ: Pancreas
Germ layer: Endoderm

Canonical markers (44):
- Cela3b (chymotrypsin-like elastase family, member 3B)
- Cxcl17 (C-X-C motif chemokine ligand 17)
- Pnliprp1 (pancreatic lipase related protein 1)
- Prss1 (serine protease 1 (trypsin 1))
- Cela2a (chymotrypsin-like elastase family, member 2A)
- Lgals2 (lectin, galactose-binding, soluble 2)
- Pnlip (pancreatic lipase)
- Ctrb1 (chymotrypsinogen B1)
- Cpb1 (carboxypeptidase B1)
- Ubd (ubiquitin D)
- Reg3a (regenerating islet-derived 3 alpha)
- Amy2a5 (amylase 2a5)
- Cel (carboxyl ester lipase)
- Gsta2 (glutathione S-transferase, alpha 2 (Yc2))
- Duoxa2 (dual oxidase maturation factor 2)
- Aldob (aldolase B, fructose-bisphosphate)
- Zg16 (zymogen granule protein 16)
- Spink1 (serine peptidase inhibitor, Kazal type 1)
- Cpa2 (carboxypeptidase A2, pancreatic)
- Clps (colipase, pancreatic)
- Rarres2 (retinoic acid receptor responder (tazarotene induced) 2)
- Cela1 (chymotrypsin-like elastase family, member 1)
- Prss2 (serine protease 2)
- Anpep (alanyl aminopeptidase, membrane)
- Angptl4 (angiopoietin-like 4)
- Pla2g1b (phospholipase A2, group IB, pancreas)
- Rbpjl (recombination signal binding protein for immunoglobulin kappa J region-like)
- Ptf1a (pancreas specific transcription factor, 1a)
- Ctrc (chymotrypsin C)
- Rnase1 (ribonuclease, RNase A family, 1 (pancreatic))
- Klk1 (kallikrein 1)
- Amy2a3 (amylase 2a3)
- Amy2b (amylase 2b)
- Olfm4 (olfactomedin 4)
- Cfb (complement factor B)
- Pdzk1ip1 (PDZK1 interacting protein 1)
- Cela3a (chymotrypsin-like elastase family, member 3A)
- Cpa1 (carboxypeptidase A1, pancreatic)
- Muc1 (mucin 1, transmembrane)
- Try4 (trypsin 4)
- Prss3 (serine protease 3)
- Gsta1 (glutathione S-transferase, alpha 1 (Ya))
- Sycn (syncollin)
- Gdf15 (growth differentiation factor 15)

Other markers (1):
Amy2a2

Cell type: Acinar cells
